Primary dystonia, DYT6 type ORPHA:98806
Homo sapiens, Enrichr library Orphanet Augmented 2021

Set type: genes associated with a disease
Resource: http://www.orphadata.org/

Genes (101):
- ZCCHC10 (zinc finger CCHC-type containing 10)
- RBM18 (RNA binding motif protein 18)
- TRIAP1 (TP53 regulated inhibitor of apoptosis 1)
- ZNF143 (zinc finger protein 143)
- LYAR (Ly1 antibody reactive)
- CLP1 (cleavage factor polyribonucleotide kinase subunit 1)
- CIAO2A (cytosolic iron-sulfur assembly component 2A)
- TAF12 (TATA-box binding protein associated factor 12)
- SNRNP27 (small nuclear ribonucleoprotein U4/U6.U5 subunit 27)
- TPRKB (TP53RK binding protein)
- LSM1 (LSM1 homolog, mRNA degradation associated)
- SFR1 (SWI5 dependent homologous recombination repair protein 1)
- NIFK (nucleolar protein interacting with the FHA domain of MKI67)
- CCDC59 (coiled-coil domain containing 59)
- C1D (C1D nuclear receptor corepressor)
- SF3B6 (splicing factor 3b subunit 6)
- ADPRM (ADP-ribose/CDP-alcohol diphosphatase, manganese dependent)
- TMEM70 (transmembrane protein 70)
- ZBTB2 (zinc finger and BTB domain containing 2)
- TRMT10A (tRNA methyltransferase 10A)
- CDC26 (cell division cycle 26)
- RPF1 (ribosome production factor 1 homolog)
- TEX30 (testis expressed 30)
- TIPRL (TOR signaling pathway regulator)
- MRPS18C (mitochondrial ribosomal protein S18C)
- C18ORF21
- CUTC (cutC copper transporter)
- GTPBP8 (GTP binding protein 8)
- METTL18 (methyltransferase 18, RPL3 N3(tau)-histidine)
- XRCC4 (X-ray repair cross complementing 4)
- COA6 (cytochrome c oxidase assembly factor 6)
- RNF113A (ring finger protein 113A)
- YEATS4 (YEATS domain containing 4)
- PDCD10 (programmed cell death 10)
- TAF9 (TATA-box binding protein associated factor 9)
- NIP7 (nucleolar pre-rRNA processing protein NIP7)
- LIPT1 (lipoyltransferase 1)
- PDCL3 (phosducin like 3)
- MED30 (mediator complex subunit 30)
- WDR53 (WD repeat domain 53)
- SS18L2 (SS18 like 2)
- RWDD3 (RWD domain containing 3)
- MED31 (mediator complex subunit 31)
- TGDS (TDP-glucose 4,6-dehydratase)
- NRBF2 (nuclear receptor binding factor 2)
- ASF1A (anti-silencing function 1A histone chaperone)
- BCAS2 (BCAS2 pre-mRNA processing factor)
- ASNSD1 (asparagine synthetase domain containing 1)
- ING3 (inhibitor of growth family member 3)
- HELQ (helicase, POLQ like)
- TRMT10C (tRNA methyltransferase 10C, mitochondrial RNase P subunit)
- THAP1 (THAP domain containing 1)
- ZNF830 (zinc finger protein 830)
- PUS3 (pseudouridine synthase 3)
- C3orf38 (chromosome 3 open reading frame 38)
- TFB2M (transcription factor B2, mitochondrial)
- CGRRF1 (cell growth regulator with ring finger domain 1)
- LSM6 (LSM6 homolog, U6 small nuclear RNA and mRNA degradation associated)
- MED7 (mediator complex subunit 7)
- NSL1 (NSL1 component of MIS12 kinetochore complex)
- LRR1 (leucine rich repeat protein 1)
- ZUP1 (zinc finger containing ubiquitin peptidase 1)
- GPN3 (GPN-loop GTPase 3)
- GTF2E1 (general transcription factor IIE subunit 1)
- RAMAC (RNA guanine-7 methyltransferase activating subunit)
- RIOK2 (RIO kinase 2)
- KGD4 (alpha-ketoglutarate dehydrogenase subunit 4)
- GON7 (GON7 subunit of KEOPS complex)
- C2orf76 (chromosome 2 open reading frame 76)
- SNRPB2 (small nuclear ribonucleoprotein polypeptide B2)
- AK6 (adenylate kinase 6)
- ALKBH1 (alkB homolog 1, histone H2A dioxygenase)
- DPM1 (dolichyl-phosphate mannosyltransferase subunit 1, catalytic)
- POLR1F (RNA polymerase I subunit F)
- SPRTN (SprT-like N-terminal domain)
- TMEM126A (transmembrane protein 126A)
- MAIP1 (matrix AAA peptidase interacting protein 1)
- TXNDC9 (thioredoxin domain containing 9)
- TMEM60 (transmembrane protein 60)
- PPP2R3C (protein phosphatase 2 regulatory subunit B''gamma)
- ATP23 (ATP23 metallopeptidase and ATP synthase assembly factor homolog)
- FASTKD3 (FASTK mitochondrial RNA regulator 3)
- DUSP12 (dual specificity phosphatase 12)
- GTF2B (general transcription factor IIB)
- CDC123 (cell division cycle 123)
- MMADHC (metabolism of cobalamin associated D)
- NXT2 (nuclear transport factor 2 like export factor 2)
- ANKRD49 (ankyrin repeat domain 49)
- CHAC2 (ChaC glutathione specific gamma-glutamylcyclotransferase 2)
- MRPL47 (mitochondrial ribosomal protein L47)
- SMNDC1 (survival motor neuron domain containing 1)
- COMMD8 (COMM domain containing 8)
- INTS12 (integrator complex subunit 12)
- COPS3 (COP9 signalosome subunit 3)
- ABRAXAS2 (abraxas 2, BRISC complex subunit)
- METTL4 (methyltransferase 4, N6-adenosine)
- KATNA1 (katanin catalytic subunit A1)
- VTA1 (vesicle trafficking 1)
- ATF1 (activating transcription factor 1)
- MRPL44 (mitochondrial ribosomal protein L44)
- RBM34 (RNA binding motif protein 34)
